Organism: Arabidopsis thaliana
Source: Gene Ontology annotations
Aspect: molecular function
Evidence codes: IBA biological aspect of ancestor

Genes annotated directly: enables, IBA (11):
MBD7, MBD3, ATRAD17, MBD02, AT1G77620, ELF9, MBD5, MBD6, MBD4, MBD12, MBD1

Further genes annotated to more specific terms (44):
AL1, AL7, AT1G02740, AT1G05910, AT1G09320, AT1G43770, AT1G77800, AT2G25120, AT3G02890, AT3G06520, AT3G14740, AT3G43990, AT4G04260, AT4G11560, AT4G17850, AT4G23120, AT4G32620, AT4G37280, AT5G08005, AT5G16680, AT5G61090, AT5G61100, AT5G61110, AT5G61120, ATX1,
ATX2, EBS, EDM2, ELP1, ING1, ING2, JMJD5, PTM, SDG14, SDG16, SDG29, SHL1, TFL2, VEL1, VEL2, VIN3, VRN5, WDR5a, WDR5b

GO term: chromatin-protein adaptor activity
An adaptor activity that brings together a protein and a region of the chromatin, such as a nucleosome, to establish or maintain the chromatin localization of the protein, or the complex to which it belongs.
Identifier: GO:0140463
Synonyms: chromatin adaptor; chromatin adaptor activity; chromatin receptor; chromatin-protein adaptor; protein-chromatin adaptor activity
Parent terms: is a protein-macromolecule adaptor activity
Child terms with annotated genes: histone reader activity (44)
